Disease: Stage 0 Breast Carcinoma
Species: Homo sapiens
Database: DisGeNET, all sources
UMLS: C0154084
Class: Neoplastic Process

Score below 0.1, mostly text-mined (33):
BRCA1, BRCA2, ERBB2, ACVR2A, AKT1, AKR1B1, CLDN4, CTNNB1, EGFR, ESR1, FDXR, FGFR2, CXCR3, IGF1, CXCL10, INSR, INSRR, MMP1, MSMB, MST1, SNAI2, SSR1, TGFB1, TP53, TWIST1,
VEGFA, MAST2, TOX3, MARCHF1, TMPRSS13, LMLN, LYPD4, CDKN2B-AS1
